Organism: Mus musculus
Source: Alliance of Genome Resources disease annotations
Evidence codes: TAS traceable author statement

Associated genes (1):
- Trp53bp2 (transformation related protein 53 binding protein 2): implicated, TAS (Trp53bp2<tm1Xlu>) PMID:27447114

Disease: chromosome 1q41-q42 deletion syndrome
A chromosomal deletion syndrome that has material basis in deletion of the chromosome 1q41-q42 region.
Identifier: DOID:0060412
Synonyms: 1q41-q42 microdeletion syndrome; 1q41q42 microdeletion syndrome
Parent terms: is a autosomal genetic disease; is a chromosomal deletion syndrome; is a holoprosencephaly
